Gene list: PMC2826677__F1
Species: Homo sapiens
Database: Harmonizome dataset PFOCR Pathway Figure Associations 2024
Description: T-cell activation, proximal signalling complex and activation of transcription factors (Pathway Figure Optical Character Recognition, )
Study: PMC2826677
Link: https://pfocr.wikipathways.org/figures/PMC2826677__F1.html
Set type: pathway
Association: protein-pathway associations extracted from figures in published literature
Measurement: association by literature curation

Genes (12):
BCL10, CD28, CD4, GRB2, ITK, LAT, LCK, MALT1, PDK1, PLCG1, RAF1, ZAP70
